Set: Human Inh L3 PVALB SAMD13
Species: Homo sapiens
Database: Enrichr library Allen Brain Atlas 10x scRNA 2021
Set type: marker genes of a cell type
Resource: https://portal.brain-map.org/

Up-regulated or higher (33):
ADARB1, ARG2, ARHGAP1, CCDC146, CDS1, CHRD, CRTAC1, DECR1, DNAJC21, EAF2, EPRS1, FLRT3, GABARAPL1, GABRD, GDPD5, GGA2, HS3ST1, KCNAB3, LGR4, LOC105374529, MANBA, MEIKIN, METAP2, NEAT1, PRP4K,
PRPSAP1, PXDNL, SLC7A8, TSHR, TSPAN9, ZBTB1, ZNF124, ZNF718

Down-regulated or lower (37):
AGPAT4, AK5, ANKRD28, BASP1, CACNG3, CACNG8, CADM1, CDH10, CHL1, CHSY3, CSGALNACT1, EPHA5, FLRT2, GABRA2, GAS7, GPR137C, GRM7, KCNB1, KCND3, LOC100505797, LRRC7, MAP4K4, MBOAT2, MIR100HG, MTUS2,
NKAIN2, PDE8B, PRNP, PTPRR, RANBP17, RPS25, SCN3A, SH3GL3, SLC24A3, SLC8A1, TMEFF2, ZNF483
